# regulation of mitotic cell cycle spindle assembly checkpoint

Organism: Macaca mulatta
Source: Gene Ontology annotations
Aspect: biological process
Evidence codes: IBA biological aspect of ancestor; IEA electronic annotation

Any process that modulates the rate, frequency, or extent of the mitotic cell cycle spindle assembly checkpoint, a cell cycle checkpoint that delays the metaphase/anaphase transition of a mitotic nuclear division until the spindle is correctly assembled and chromosomes are attached to the spindle.

Genes annotated directly (3):
- A0A5F8A153: involved in, IBA; IEA
- CDK5RAP2 (CDK5 regulatory subunit associated protein 2): involved in, IBA; IEA
- LCMT1 (leucine carboxyl methyltransferase 1): involved in, IBA

Genes annotated directly: involved in, IEA (5):
PRP4K, LAMTOR1, CCNB1, ANAPC15, USP44

Further genes annotated to more specific terms (10):
DYNC1LI1, GEN1, MAD1L1, MAD2L1BP, NDC80, PRAP1, SKA1, SKA3, TPR, XRCC3

Identifier: GO:0090266
Parent terms: is a regulation of mitotic nuclear division; is a regulation of mitotic sister chromatid separation; is a regulation of mitotic metaphase/anaphase transition; is a regulation of mitotic sister chromatid segregation; is a regulation of mitotic spindle checkpoint
Regulates: regulates mitotic spindle assembly checkpoint signaling
Child terms with annotated genes: positive regulation of mitotic cell cycle spindle assembly checkpoint (6); negative regulation of mitotic spindle assembly checkpoint signaling (4)
